biosynthesis of serotonin and melatonin
Mus musculus, MouseCyc, ConsensusPathDB

Genes (5):
Aanat, Asmt, Ddc, Tph1, Tph2
